Organism: Homo sapiens
Source: Harmonizome dataset DisGeNET Gene-Phenotype Associations
Set type: phenotype
Association: gene-phenotype associations curated from genetic association studies
Measurement: genetic association by data aggregation from genome-wide association and other genetic association studies

Genes (79):
- NPS (neuropeptide S)
- GRIA1 (glutamate ionotropic receptor AMPA type subunit 1)
- ADCY1 (adenylate cyclase 1)
- PRRT2 (proline rich transmembrane protein 2)
- CACNA1B (calcium voltage-gated channel subunit alpha1 B)
- GABBR1 (gamma-aminobutyric acid type B receptor subunit 1)
- NPPC (natriuretic peptide C)
- ABAT (4-aminobutyrate aminotransferase)
- DRD1 (dopamine receptor D1)
- ADCY8 (adenylate cyclase 8)
- ALDH5A1 (aldehyde dehydrogenase 5 family member A1)
- FOS (Fos proto-oncogene, AP-1 transcription factor subunit)
- DRD2 (dopamine receptor D2)
- IQSEC2 (IQ motif and Sec7 domain ArfGEF 2)
- TRAPPC11 (trafficking protein particle complex subunit 11)
- YME1L1 (YME1 like 1 ATPase)
- SNCG (synuclein gamma)
- PDE10A (phosphodiesterase 10A)
- GCH1 (GTP cyclohydrolase 1)
- SLC2A1 (solute carrier family 2 member 1)
- SCN2A (sodium voltage-gated channel alpha subunit 2)
- PTS (6-pyruvoyltetrahydropterin synthase)
- MAP6 (microtubule associated protein 6)
- MAPT (microtubule associated protein tau)
- TH (tyrosine hydroxylase)
- MEF2C (myocyte enhancer factor 2C)
- ZNF142 (zinc finger protein 142)
- PTGR1 (prostaglandin reductase 1)
- GIT1 (GIT ArfGAP 1)
- THOC2 (THO complex subunit 2)
- ATXN1 (ataxin 1)
- SCN1A (sodium voltage-gated channel alpha subunit 1)
- CAMK2B (calcium/calmodulin dependent protein kinase II beta)
- SLC9A6 (solute carrier family 9 member A6)
- SLC6A3 (solute carrier family 6 member 3)
- DISC1 (DISC1 scaffold protein)
- GNAO1 (G protein subunit alpha o1)
- SLC18A2 (solute carrier family 18 member A2)
- PLPPR4 (phospholipid phosphatase related 4)
- OXT (oxytocin/neurophysin I prepropeptide)
- FRRS1L (ferric chelate reductase 1 like)
- NTRK2 (neurotrophic receptor tyrosine kinase 2)
- ADCY5 (adenylate cyclase 5)
- NGF (nerve growth factor)
- TOR1A (torsin family 1 member A)
- SLC32A1 (solute carrier family 32 member 1)
- GNE (glucosamine (UDP-N-acetyl)-2-epimerase/N-acetylmannosamine kinase)
- FXN (frataxin)
- DRD3 (dopamine receptor D3)
- PSAP (prosaposin)
- SRGN (serglycin)
- IER3 (immediate early response 3)
- HTR2C (5-hydroxytryptamine receptor 2C)
- GRIA2 (glutamate ionotropic receptor AMPA type subunit 2)
- ATP8A2 (ATPase phospholipid transporting 8A2)
- SUCLA2 (succinate-CoA ligase ADP-forming subunit beta)
- IL2 (interleukin 2)
- NGLY1 (N-glycanase 1)
- CCK (cholecystokinin)
- CACNA1E (calcium voltage-gated channel subunit alpha1 E)
- TMEM240 (transmembrane protein 240)
- NPY (neuropeptide Y)
- CLN3 (CLN3 lysosomal/endosomal transmembrane protein, battenin)
- KCNJ6 (potassium inwardly rectifying channel subfamily J member 6)
- CRHR1 (corticotropin releasing hormone receptor 1)
- NTS (neurotensin)
- SYT1 (synaptotagmin 1)
- DEPDC5 (DEP domain containing 5, GATOR1 subcomplex subunit)
- BCHE (butyrylcholinesterase)
- ADORA2A (adenosine A2a receptor)
- GCG (glucagon)
- NEUROD2 (neuronal differentiation 2)
- GRIN1 (glutamate ionotropic receptor NMDA type subunit 1)
- PNKD (PNKD metallo-beta-lactamase domain containing)
- RTTN (rotatin)
- CNTNAP2 (contactin associated protein 2)
- PYCR2 (pyrroline-5-carboxylate reductase 2)
- HTR2A (5-hydroxytryptamine receptor 2A)
- CALCA (calcitonin related polypeptide alpha)

Gene set: Hyperkinesia
Link: https://www.disgenet.org/browser/0/1/0/C0751217
